Disease: Structural Clinical Interview for DSM-III
Species: Homo sapiens
Database: DisGeNET, curated associations
UMLS: C0700216
Class: Diagnostic Procedure

Associated genes (5):
- ADA (adenosine deaminase): score 0.30; GENOMICS_ENGLAND; 1 papers
- IL2RG (interleukin 2 receptor subunit gamma): score 0.30; GENOMICS_ENGLAND; 0 papers
- LIG4 (DNA ligase 4): score 0.30; GENOMICS_ENGLAND; 1 papers
- TCN2 (transcobalamin 2): score 0.30; GENOMICS_ENGLAND; 1 papers
- ZAP70 (zeta chain of T cell receptor associated protein kinase 70): score 0.30; GENOMICS_ENGLAND; 1 papers
